Y chromosome
Macaca mulatta, Gene Ontology annotations

The sex chromosome present in males of species in which the male is the heterogametic sex; generally, the sex chromosome that pairs with the X chromosome in the heterogametic sex. The Y chromosome is absent from the cells of females and present in one copy in the somatic cells of males.

Identifier: GO:0000806
Parent terms: is a sex chromosome
Aspect: cellular component
Evidence codes: IEA electronic annotation

Genes annotated directly (1):
- SIN3B (SIN3 transcription regulator family member B): located in, IEA
